Relations of Homo sapiens CWF19L2 in curated interaction databases, through Pathway Commons

CWF19L2 interacts with AAMP (BioGRID) [PMID 35271311]; ABLIM3 (IntAct/BioGRID) [PMID 32296183]; ADARB1 (BioGRID) [PMID 32433965]; AMBRA1 (BioGRID) [PMID 35271311]; APBB1 (IntAct) [PMID 24284412]; APEX1 (BioGRID) [PMID 34079125]; APP (BioGRID) [PMID 21832049]; ATG16L1 (BioGRID) [PMID 30196744]; ATXN10 (IntAct) [PMID 32814053]; AXIN2 (IntAct/BioGRID) [PMID 32296183]; BACH2 (IntAct/BioGRID) [PMID 32296183]; BCAS2 (BioGRID) [PMID 33961781]; BRCA1 (BioGRID) [PMID 25184681]; BRCA2 (BioGRID) [PMID 27433848]; CALCOCO1 (IntAct/BioGRID) [PMID 25416956, 32296183]; CALCOCO2 (IntAct/BioGRID) [PMID 25416956]; CARD10 (IntAct/BioGRID) [PMID 32296183]; CARD9 (IntAct/BioGRID) [PMID 25416956, 32296183]; CBX3 (BioGRID) [PMID 34079125]; CCDC102B (IntAct/BioGRID) [PMID 32296183]; CCDC12 (BioGRID) [PMID 33961781]; CCDC136 (IntAct/BioGRID) [PMID 25416956]; CCDC57 (IntAct/BioGRID) [PMID 25416956]; CCDC88B (IntAct/BioGRID) [PMID 32296183]; CDC5L (BioGRID) [PMID 29395067].
CWF19L2 interacts with CDKN2A (BioGRID) [PMID 35271311]; CEP63 (IntAct/BioGRID) [PMID 32296183]; CEP70 (IntAct/BioGRID) [PMID 30886144, 32296183]; CEP76 (IntAct/BioGRID) [PMID 32296183]; CFAP184 (BioGRID) [PMID 33961781]; CFAP53 (IntAct/BioGRID) [PMID 32296183]; CHAF1B (BioGRID) [PMID 33961781]; CNTROB (IntAct/BioGRID) [PMID 32296183]; COIL (BioGRID) [PMID 34079125]; COMMD1 (BioGRID) [PMID 35271311]; COMMD2 (BioGRID) [PMID 35271311]; COMMD4 (BioGRID) [PMID 35271311]; COMMD6 (BioGRID) [PMID 35271311]; CSNK2B (BioGRID) [PMID 35271311]; CWF19L1 (IntAct/BioGRID) [PMID 32296183]; DDB1 (BioGRID) [PMID 35271311]; DDX21 (BioGRID) [PMID 35271311]; DDX23 (BioGRID) [PMID 34079125]; DES (IntAct/BioGRID) [PMID 32296183]; DHX40 (BioGRID) [PMID 34079125]; DHX8 (BioGRID) [PMID 34079125]; DHX9 (BioGRID) [PMID 35271311]; DISC1 (IntAct/BioGRID) [PMID 32296183]; DKC1 (BioGRID) [PMID 35271311]; DNAJC17 (BioGRID) [PMID 33961781].
CWF19L2 interacts with DVL2 (IntAct/BioGRID) [PMID 26496610]; ECT2 (BioGRID) [PMID 31586073]; EFTUD2 (BioGRID) [PMID 33961781]; ELAVL2 (IntAct/BioGRID) [PMID 28514442, 33961781]; EXOC8 (IntAct/BioGRID) [PMID 32296183]; FAM9B (IntAct/BioGRID) [PMID 25416956]; FCHO1 (IntAct/BioGRID) [PMID 32296183]; FGL1 (IntAct/BioGRID) [PMID 26186194, 28514442, 33961781]; FSD2 (IntAct/BioGRID) [PMID 32296183]; FXR1 (IntAct/BioGRID) [PMID 32296183]; FXR2 (IntAct/BioGRID) [PMID 32296183]; GAS8 (IntAct/BioGRID) [PMID 32296183]; GFAP (IntAct/BioGRID) [PMID 32296183, 32814053]; GNL3 (BioGRID) [PMID 35271311]; GOLGA2 (IntAct/BioGRID) [PMID 32296183]; GOLGA6L9 (IntAct/BioGRID) [PMID 32296183]; GRHL1 (IntAct) [PMID 35013237]; GRIPAP1 (IntAct/BioGRID) [PMID 32296183]; HNRNPC (BioGRID) [PMID 33961781]; HNRNPCL1 (BioGRID) [PMID 33961781]; HNRNPCL2 (BioGRID) [PMID 33961781]; HNRNPL (BioGRID) [PMID 35271311]; HNRNPUL2 (BioGRID) [PMID 33961781]; HOMER3 (IntAct/BioGRID) [PMID 32296183]; HOOK1 (IntAct/BioGRID) [PMID 32296183].
CWF19L2 interacts with HOOK2 (IntAct/BioGRID) [PMID 25416956, 32296183]; HSF2BP (IntAct/BioGRID) [PMID 32296183]; IKBKG (IntAct/BioGRID) [PMID 32296183]; IKZF1 (IntAct/BioGRID) [PMID 32296183]; ILF3 (BioGRID) [PMID 35271311]; ISY1 (BioGRID) [PMID 33961781]; JPH3 (IntAct) [PMID 32814053]; KANK2 (IntAct/BioGRID) [PMID 32296183]; KASH5 (IntAct/BioGRID) [PMID 32296183]; KIF14 (BioGRID) [PMID 31586073]; KIF24 (IntAct/BioGRID) [PMID 32296183]; KIFC3 (IntAct/BioGRID) [PMID 32296183]; KRT40 (IntAct/BioGRID) [PMID 25416956]; LHX3 (IntAct/BioGRID) [PMID 32296183]; LHX9 (IntAct/BioGRID) [PMID 25416956]; LIMS1 (IntAct/BioGRID) [PMID 32296183]; LIN28B (BioGRID) [PMID 33961781]; LMNA (BioGRID) [PMID 24623722]; LZTS1 (IntAct/BioGRID) [PMID 32296183]; LZTS2 (IntAct/BioGRID) [PMID 25416956]; M1AP (IntAct/BioGRID) [PMID 32296183]; MAD1L1 (IntAct/BioGRID) [PMID 25416956, 32296183]; MAGEE1 (IntAct/BioGRID) [PMID 28514442, 33961781]; MEOX1 (IntAct/BioGRID) [PMID 25416956, 32296183]; MID2 (IntAct) [PMID 30886144].
CWF19L2 interacts with MTUS2 (IntAct/BioGRID) [PMID 25416956, 32296183]; NAB2 (IntAct/BioGRID) [PMID 25416956, 32296183]; NDEL1 (IntAct/BioGRID) [PMID 25416956]; NEU2 (IntAct/BioGRID) [PMID 26186194, 28514442, 33961781]; NHP2 (BioGRID) [PMID 35271311]; NOP56 (BioGRID) [PMID 34079125]; NRIP1 (BioGRID) [PMID 35271311]; NTRK1 (BioGRID) [PMID 25921289]; PABPC5 (BioGRID) [PMID 33961781]; PARP1 (BioGRID) [PMID 34079125]; PCDH1 (IntAct/BioGRID) [PMID 26496610]; PDE4DIP (IntAct/BioGRID) [PMID 32296183]; PIBF1 (BioGRID) [PMID 32296183]; PICK1 (IntAct/BioGRID) [PMID 32296183]; PLRG1 (IntAct/BioGRID) [PMID 28514442, 33961781]; PML (BioGRID) [PMID 34795231]; POLR1E (BioGRID) [PMID 34079125]; POLR1G (BioGRID) [PMID 34079125]; PPIE (IntAct/BioGRID) [PMID 26186194, 28514442, 33961781]; PPIL1 (BioGRID) [PMID 33961781]; PRPF19 (IntAct/BioGRID) [PMID 28514442, 33961781]; PSTPIP1 (IntAct/BioGRID) [PMID 32296183]; PTN (BioGRID) [PMID 33961781]; RANBP2 (BioGRID) [PMID 35271311]; RINT1 (IntAct/BioGRID) [PMID 25416956, 32296183].
CWF19L2 interacts with RNLS (IntAct) [PMID 30456273]; RPL11 (BioGRID) [PMID 35271311]; RPL5 (BioGRID) [PMID 35271311]; RPS6 (BioGRID) [PMID 34079125]; RSL1D1 (BioGRID) [PMID 35271311]; S100P (BioGRID) [PMID 33961781]; SDHAF2 (IntAct/BioGRID) [PMID 26496610]; SF3B4 (IntAct/BioGRID) [PMID 25416956, 32296183]; SLX4 (BioGRID) [PMID 37071664]; SMC1A (BioGRID) [PMID 35271311]; SNRNP40 (BioGRID) [PMID 33961781, 37689310]; SNRPA1 (IntAct/BioGRID) [PMID 26186194, 28514442, 33961781]; SNRPB (BioGRID) [PMID 33961781]; SNRPB2 (BioGRID) [PMID 33961781]; SNRPD3 (BioGRID) [PMID 33961781]; SNRPE (IntAct/BioGRID) [PMID 28514442, 33961781]; SNRPF (IntAct/BioGRID) [PMID 28514442, 33961781]; SNRPG (BioGRID) [PMID 28514442, 33961781]; SNRPGP15 (IntAct) [PMID 28514442]; SNRPN (IntAct/BioGRID) [PMID 28514442, 33961781]; SNW1 (IntAct/BioGRID) [PMID 32296183, 33961781]; SSB (BioGRID) [PMID 35271311]; STX11 (IntAct/BioGRID) [PMID 25416956]; SUPT5H (BioGRID) [PMID 29395067]; SYF2 (IntAct/BioGRID) [PMID 28514442, 33961781].
CWF19L2 interacts with TAX1BP1 (IntAct/BioGRID) [PMID 25416956]; TBC1D1 (IntAct/BioGRID) [PMID 32296183]; TERF2IP (BioGRID) [PMID 34079125]; TFIP11 (IntAct/BioGRID) [PMID 32296183]; TIPARP (BioGRID) [PMID 35439318]; TP53BP2 (IntAct/BioGRID) [PMID 25416956]; TRAF2 (IntAct/BioGRID) [PMID 32296183]; TRIM23 (IntAct/BioGRID) [PMID 32296183]; TRIM27 (IntAct/BioGRID) [PMID 25416956, 32296183]; TRIM37 (IntAct/BioGRID) [PMID 25416956, 32296183]; TRIM54 (IntAct/BioGRID) [PMID 25416956, 32296183]; TRIM9 (IntAct/BioGRID) [PMID 25416956, 32296183]; TSSC4 (IntAct/BioGRID) [PMID 26186194, 28514442, 33961781]; UBE2O (BioGRID) [PMID 36273042]; USB1 (IntAct/BioGRID) [PMID 26186194, 28514442, 33961781]; VIM (IntAct/BioGRID) [PMID 25416956]; VPS52 (IntAct/BioGRID) [PMID 32296183]; WDR83 (IntAct/BioGRID) [PMID 26186194, 28514442, 33961781]; YJU2B (BioGRID) [PMID 33961781]; ZBTB8A (IntAct/BioGRID) [PMID 32296183]; ZMYND12 (IntAct/BioGRID) [PMID 32296183]; ZNF330 (BioGRID) [PMID 34079125]; ZNF35 (IntAct/BioGRID) [PMID 32296183]; ZNF655 (IntAct/BioGRID) [PMID 32296183]; ZRANB1 (IntAct/BioGRID) [PMID 32296183, 35944360].